2-methoxy-6-polyprenyl-1,4-benzoquinol methyltransferase activity
Saccharomyces cerevisiae S288C, Gene Ontology annotations

Catalysis of the reaction: a 2-methoxy-6-all-trans-polyprenyl-1,4-benzoquinol + S-adenosyl-L-methionine = a 6-methoxy-3-methyl-2-all-trans-polyprenyl-1,4-benzoquinol + S-adenosyl-L-homocysteine + H+.

Identifier: GO:0008425
Synonyms: 2-polyprenyl-6-methoxy-1,4-benzoquinone methylase activity; 2-polyprenyl-6-methoxy-1,4-benzoquinone methyltransferase activity; coenzyme Q biosynthesis methyltransferase activity; coenzyme Q biosynthetic process methyltransferase activity
Parent terms: is a C-methyltransferase activity
Aspect: molecular function
Evidence codes: IBA biological aspect of ancestor; IEA electronic annotation; IMP mutant phenotype; NAS non-traceable author statement; RCA reviewed computational analysis

Genes annotated directly (1):
- COQ5 (2-hexaprenyl-6-methoxy-1,4-benzoquinone methyltransferase): enables, IMP PMID:25152161; IMP PMID:9083049; IEA; IBA; 2 more

Complexes and other annotated entities (1):
- CoQ biosynthetic complex: enables, NAS PMID:9083049
